# revefenacin

Organism: Homo sapiens
Source: DrugCentral

Targets (5):
- CHRM1 (cholinergic receptor muscarinic 1): antagonist; mechanism of action; pKi 9.38; gpcr
- CHRM3 (cholinergic receptor muscarinic 3): antagonist; mechanism of action; pKi 9.75; gpcr
- CHRM2 (cholinergic receptor muscarinic 2): antagonist; mechanism of action; pKi 9.52; gpcr
- CHRM4 (cholinergic receptor muscarinic 4): antagonist; mechanism of action; pKi 9.26; gpcr
- CHRM5 (cholinergic receptor muscarinic 5): antagonist; mechanism of action; pKi 8.2; gpcr
